Set: Parafascicular nucleus
Species: Mus musculus
Database: Enrichr library Allen Brain Atlas
Set type: genes expressed above or below the brain average in a brain structure
Resource: http://www.brain-map.org/

Up-regulated or higher (393):
Aacs, Aarsd1, Abhd12b, Abhd16b, Acsl3, Adamts13, Adarb1, Adgra1, Adgrd1, Adgrf1, Adgrf5, Agfg1, Agrn, Aknad1, Akr1e1, Alk, Mak, Amotl1, Amtn, Anapc7, Ankrd34c, Aoc3, Apol6, Arhgef40, Arl3,
Arsj, Asb10, Asb14, Asf1a, Atg4b, Atp13a5, Avpi1, Axin2, B4galt5, Bace2, Batf, Bbs9, Bok, Btbd16, C14ORF37, C15ORF26, C16ORF96, C17ORF74, C1ORF189, C1qtnf6, C2ORF72, C2ORF88, C5ORF51, C9ORF117, C9ORF142,
Cachd1, Cacnb2, Cacng5, Camk2d, Cbln1, Cbln2, Cbln4, Ccdc136, Ccdc82, Ccne1, Cd44, Cd83, Cda, Cdh8, Cdhr4, Cdkl1, Cemip2, Cep295nl, Ces5a, Cfap100, Chrna3, Chrnb2, Chst10, Chst2, Chst3,
Clic6, Clint1, Clmn, Cnksr3, Cntnap4, Col12a1, Col15a1, Col2a1, Colec10, Cr1l, Creg1, Csnk2a2, Ctnna2, Ctnnb1, Ctrc, Cxcl5, Cyp46a1, Ddah1, Ddhd1, Ddx20, Cit, Dhx35, Dio1, Dipk1c, Disp3,
Dnai3, Dnajc25, Dnajc6, Dsg3, Dus4l, Edil3, Eml1, Enkur, Hlf, Epha1, Epha2, Epha8, Ero1b, Esyt2, Evl, Fam110b, Fam149a, Fam20c, Fam81b, Fbxo3, Fgf16, Fkbp4, Fzd5, Gabra4, Galk2,
Galnt14, Gask1a, Gbx2, Rgs16, Gdf11, Gdpd4, Ghr, Gjc1, Gkn2, Glce, Gli3, Glra3, Gnb3, Gng3, Gpr12, Gpr151, Gpr153, Gpr4, Grid2ip, Grin2d, Grk3, Grm1, Gss, Gtf2ird1, Hes3,
Hexd, Hip1r, Hivep1, Hjv, Hmx3, Hrh3, Ier3, Ifitm3, Ift57, Igsf21, Ikzf4, Il15ra, Il20, Inpp5a, Insl6, Irag1, Jam3, Kcna4, Kcnh8, Kcnj12, KIAA1217, Kitl, Klf6, Klhdc8a, Klk10,
Kntc1, Kremen2, Krt71, L1cam, Lcn8, Lef1, Lefty2, LHFP, Lhfpl2, Lhfpl3, Lin28b, Lrch2, Lrrc3b, Lrrtm1, Lrtm2, Lss, Ltbp1, Lypd6, Lypd6b, Mad2l2, Maob, Marchf11, Marco, Matcap1, Mef2a,
Megf11, Meox2, Mex3c, Mgat4c, Mgat5b, Mgst3, Mif4gd, Mlycd, Mmp10, Mrps28, Myo3b, Nanos3, Ndc80, Nek6, Nhlh2, Nin, Nln, Nlrp9b, Npr1, Nr3c1, Nrip3, Nt5dc3, Ntng1, Nxph1, Ociad2,
Odad2, Opn3, Oprm1, Or14j1, Or1j1, Or4c3, Or52b4, Osbpl3, Osbpl5, Oxnad1, Oxr1, Pcdh20, Pcdha5, Pcdhgc3, Pde6c, Pdp1, Phactr4, Phldb2, Pkib, Plcb4, Plcxd2, Plekhg1, Plin1, Pltp, Popdc2,
Pou5f2, Ppie, Ppm1n, Ppp1r3f, Ppp2cb, Ppp4r4, Prap1, Prc1, Prdm1, Prdx4, Prkcd, Prkch, Prkcq, Prox1, Prss57, Pstpip1, Ptgs1, Pth2r, Ptpn3, Ptpn4, Ptpn7, Rab3c, Rab4a, Rad50, Ramp3,
Rasl11a, Rbfox1, Rbms3, Rbpms2, Rcn2, Rfx6, Rgs8, Rhbdd3, Rims2, Rims3, Rnf220, Robo1, Rora, Rtp1, Rwdd3, Samd5, Scarf1, Scrn1, Scube2, Sdk2, Septin10, SERPINB4, Serpine2, Sh3d19, Shank3,
Shc3, Shisa9, Shisal1, Slc22a16, Slc25a37, Slc26a9, Slc29a1, Slc6a13, Slc6a7, Slc7a13, Slitrk6, Smtn, Snx29, Snx31, Snx6, Socs6, Spag4, Spata18, Spdef, Spg21, Spock3, Spp2, Spsb3, Sptlc2, Srgap1,
St3gal4, Stard6, Stk32b, Stx5a, Stxbp6, Styxl2, Sulf1, Sult1c2, Susd3, Syt7, Syt9, Taf1, Tafa5, Tagln3, Tanc1, Tbc1d16, Tbc1d25, Tbck, Tcf7l2, Tecta, Tekt4, Tektl1, Tent5d, Tgfb2, Th,
Timp3, Tiparp, Tlcd4, Tln2, Tlr9, Tm4sf20, Tmem150a, Tmem163, Tmem239, Tnc, Tnks, Togaram2, Tox3, Trip13, Trpm6, Tspan14, Ttc19, Ttc27, Tubd1, Tubgcp3, Tufm, Ube2e3, Upk3b, UTP14C, Vangl1,
Wnk2, Wnt4, Wscd1, Wwp2, Xylt2, Ywhaq, Zap70, Zbtb4, Zcchc7, Zdhhc22, Zfp423, Zfp467, Zfp579, Zmat4, ZNF384, ZNF395, Zp2, Zscan5b

Down-regulated or lower (457):
Foxb1, Guca1b, Tmem69, Afp, Osbpl6, Pgd, Slco4a1, Adh7, Lsm2, Vamp7, St8sia4, Gab2, Cep192, Ccl2, Asb5, Hspb3, Slc26a6, Rmnd5b, Eps15l1, Ephx1, Mbnl3, Snrnp27, Pcsk1, Metrnl, Slc13a3,
Tas2r146-ps1, Gdf9, Depdc1b, Tsc22d2, Naa30, Pop5, Nfu1, Gad1, Dact2, Pnrc2, ZNF184, Rnf139, Pkig, Rnase4, Tmem9b, Gpr84, Zbtb7c, Crp, Mrps12, FLJ22184, Nat2, Tfap2b, Mms22l, Fstl1, Pdzrn3,
Sumo3, Faim, Foxg1, Cpn2, Crls1, Traf3ip3, Ctxn1, Panx3, Krt34, Zfyve26, Sost, Tmem101, Olfml2b, Lmo2, Zzef1, Oxa1l, Dhdh, Iapp, Vangl2, Slc35b2, Slco2b1, Agrp, Tlr8, Zcwpw2, Scg3,
Xpa, Zmynd10, Mdk, Hpcal1, Jund, Bmper, Zfp691, Krt7, Zdhhc3, Casp8, Tle4, Kcnk13, Lifr, Cldn6, Adra2a, Map3k13, Trappc2l, Rbp4, Rcan1, Fgf20, Adcy3, Yipf7, Nppc, Slc16a4, Yap1,
Zfp202, Cd4, Pcdhb14, Chrna7, Ppp1r14d, Ezr, Tmem218, Pycr3, Rnpepl1, Ciao3, Cnr1, Lipc, Apob, Gnaz, Cblif, Cxcr3, Anxa4, C10ORF10, Dcaf17, C5ORF47, Antxrl, Slc16a11, Gnpda2, Rsph14, Crtap,
Sfrp1, Ndufa8, Galk1, Msl1, Dse, Atp13a3, Igsf3, Pcdhac2, Tbxa2r, Ghdc, Kcnv2, Slc19a2, CXORF57, Rnf40, Ibsp, Mcee, Scp2, Kcne2, Gstm5, Dbf4, Atp12a, Mrgprx3-ps, F2, Rabl3, Tmprss6,
Aplf, C2ORF76, Cyp1a2, Cpb1, Haus3, Islr2, Tst, Adamtsl5, Ppp2r1b, Mtmr9, Prss23, Crh, Pde6a, Esrp2, Ehd2, Sbsn, ADH1C, Fut1, Tmem143, Mfap2, Atg2a, Bcl2l10, Thg1l, Sh3tc1, Etv6,
Hpse, Det1, Pdk4, Pgm5, Retn, Hydin, Mrpl12, Tmem147, Htra1, Il18bp, Fbln5, Mrpl52, Ap1g2, Slc38a7, Duoxa1, Xylb, Hunk, Acy3, Tigd3, Tmem39b, Muc6, Ltbp2, Rps18, Slc6a19, Mcoln3,
Ptprt, Foxd3, Krt25, Rps6ka1, Ctf1, Erbb2, Apoc2, Slc16a14, Or5a1, Eif2ak1, Samd4, Aox1, Ube2f, Il16, Slc6a6, Pafah2, Cep290, Ggt6, Fbxo30, C11ORF97, Ccdc70, Fhl2, Gna15, P2rx3, Fbn1,
Trh, Kcnip1, Chd1, Bche, Ampd1, Slc2a12, Shisal2b, Fli1, Islr, Rpusd1, Abca6, TAS2R7, Pipox, Zbtb48, Gp1ba, Apoa4, Relb, Lrrc8e, Mboat1, Il2rb, Sco1, Cox17, Klhl8, Vill, Prx,
Dkkl1, Fgl2, Elovl3, Cd70, Fkbp14, Card11, Golt1a, Gstm4, Rbbp8, Pold3, Sec31b, Tut7, Cenpq, Bdkrb1, Aif1l, CST9L, Fahd1, Kifc1, Gfus, Adat2, Emilin2, Lcmt1, Ppp1r14b, Cyp20a1, Parva,
Mmp11, Acadvl, Qpct, Agfg2, C17ORF67, Pnmt, Gdnf, Khk, Fuz, Tpp1, Hao1, Tstd1, Usp25, Crem, Nfxl1, Mapre1, Ctse, Stc1, Tnni3k, Ocm, Cth, Shroom1, Btn1a1, C1ORF35, Ttll12,
Gsto1, Pacrgl, Izumo1, C8ORF4, Fam76b, Best2, Etv3, Stard13, Gpn2, Acvr2a, Spef2, Itih4, Msrb2, Ccrl2, Fam78a, Upk1b, Ndst3, Phkg1, ZNF623, Rab3d, Gpr87, Cenph, Capza3, Gmppb, Mei1,
Gfap, Bcl2l11, Ino80c, Usp51, Tmem213, Grxcr2, Inhbc, Txlna, Sertad1, Dpf2, Ms4a5, Urb2, Zdhhc4, Cep350, Dpp3, Dlg2, Ints7, Il1a, Eif3b, Serpine1, Mex3a, Igf2bp3, Lgals2, C1ORF146, Mtbp,
Gen1, Lias, Plscr4, Adat1, Rab7b, Parm1, Or13g1, Cyp24a1, Atp6v0a4, St6gal1, Blm, Nuak1, Unc93a, Rps6ka6, Pde11a, Copb2, Adgra3, Jam2, Gp6, C15ORF48, Ano9, Asb17, Psmd10, Mre11a, Sdcbp2,
Adgra2, Spry1, Krt28, Slc32a1, Cby3, Plaat3, Cripto, C2cd3, Ssbp2, Tex22, Sstr3, Pla2g4b, Eif4enif1, Ctsz, Gpt, UGT2B10, Sdf2l1, Marveld3, Mylpf, Rps20, Atg10, Lrp2bp, Cd302, Gmds, Ston2,
Rrp36, Plcz1, Golph3l, Boll, Tmub1, Dlx2, Zfp474, Meis2, Cmtm3, Spata16, Thbd, Poc5, Pxk, Cox10, Zfp770, Pif1, Slc16a8, Slc28a2, Slc35a4, Pla2g10, Pgr, Rps6, Xirp1, Hfm1, Pofut4,
Ccdc42, Mettl13, P3h1, Zfp618, Rnf185, Myorg, Gpx6, Has1, Cdkn2b, Fbln7, Slc26a8, Lrrc26, Thrsp, Nipsnap3a, Ell3, Barx1, Septin14, Hrh1, Lman1, Stat5b, Ntrk3, Tfap2a, Bcr, Dnaja4, Stn1,
Gnat3, Hcn1, Fhl5, Dhrs7, Adcy9, Ttbk1, Zg16
